Disease: tuberculosis
Species: Xenopus laevis
Database: Alliance of Genome Resources disease annotations
Description: A primary bacterial infectious disease that is located in lungs, located in lymph nodes, located in pericardium, located in brain, located in pleura or located in gastrointestinal tract, has material basis in Mycobacterium tuberculosis, which is transmitted by droplets released into the air when an infected person coughs or sneezes.
Identifier: DOID:399
Synonyms: Bcg infection, tuberculoid, antibiotic-responsive; Koch's disease; Koch disease; Kochs Disease; mycobacterium tuberculosis; tuberculoses
Parent terms: is a primary bacterial infectious disease; is a Mycobacterium Infections; is a Disease Susceptibility
Child terms with annotated genes: extrapulmonary tuberculosis (23); infantile onset multisystem autoimmune disease 4 (2); ocular tuberculosis (2); pulmonary tuberculosis (99); multidrug-resistant tuberculosis (2)
Evidence codes: IEA electronic annotation

Associated genes (38):
- bpi.4.L (bactericidal permeability increasing protein, gene 4 L homeolog): marker via orthology, IEA based on BPI (Hsa)
- chit1.S (chitinase 1 (chitotriosidase) S homeolog): implicated via orthology, IEA based on CHIT1 (Hsa)
- cish.L (cytokine inducible SH2 containing protein L homeolog): implicated via orthology, IEA based on CISH (Hsa)
- cish.S (cytokine inducible SH2 containing protein S homeolog): implicated via orthology, IEA based on CISH (Hsa)
- cxcl8a.L (C-X-C motif chemokine ligand 8a gene 1 L homeolog): marker via orthology, IEA based on CXCL8 (Hsa) | implicated via orthology, IEA based on CXCL8 (Hsa)
- cxcl8a.S (C-X-C motif chemokine ligand 8a gene 1 S homeolog): marker via orthology, IEA based on CXCL8 (Hsa) | implicated via orthology, IEA based on CXCL8 (Hsa)
- cxcl9.S (C-X-C motif chemokine ligand 9 S homeolog): marker via orthology, IEA based on CXCL9 (Hsa)
- cyp2b6.L (cytochrome P450 family 2 subfamily B member 6 L homeolog): implicated via orthology, IEA based on CYP2B6 (Hsa)
- ereg.L (epiregulin L homeolog): implicated via orthology, IEA based on EREG (Hsa)
- ereg.S (epiregulin S homeolog): implicated via orthology, IEA based on EREG (Hsa)
- gc.S (group-specific component (vitamin D binding protein) S homeolog): marker via orthology, IEA based on GC (Hsa)
- ifng.L (interferon gamma L homeolog): implicated via orthology, IEA based on IFNG (Hsa)
- ifng.S (interferon gamma S homeolog): implicated via orthology, IEA based on IFNG (Hsa)
- il1b.L (interleukin 1 beta L homeolog): implicated via orthology, IEA based on IL1B (Hsa)
- il1b.S (interleukin 1 beta S homeolog): implicated via orthology, IEA based on IL1B (Hsa)
- il26.L (interleukin 26 L homeolog): marker via orthology, IEA based on IL22 (Hsa)
- mhc1-uaa.L (major histocompatibility complex, class I, UA alpha chain L homeolog): implicated via orthology, IEA based on HLA-A (Hsa)
- nfe2l2.L (NFE2 like bZIP transcription factor 2 L homeolog): implicated via orthology, IEA based on NFE2L2 (Hsa)
- nfe2l2.S (NFE2 like bZIP transcription factor 2 S homeolog): implicated via orthology, IEA based on NFE2L2 (Hsa)
- pdcd1.L (programmed cell death 1 L homeolog): marker via orthology, IEA based on PDCD1 (Hsa)
- pdcd1.S (programmed cell death 1 S homeolog): marker via orthology, IEA based on PDCD1 (Hsa)
- rora.L (RAR related orphan receptor A L homeolog): marker via orthology, IEA based on RORA (Hsa)
- rora.S (RAR related orphan receptor A S homeolog): marker via orthology, IEA based on RORA (Hsa)
- rorc.L (RAR related orphan receptor C L homeolog): marker via orthology, IEA based on RORC (Hsa)
- rorc.S (RAR related orphan receptor C S homeolog): marker via orthology, IEA based on RORC (Hsa)
- slc11a1.L (solute carrier family 11 member 1 L homeolog): implicated via orthology, IEA based on SLC11A1 (Hsa)
- sp110.L (SP110 nuclear body protein L homeolog): implicated via orthology, IEA based on SP110 (Hsa)
- stat1.L (signal transducer and activator of transcription 1 L homeolog): implicated via orthology, IEA based on STAT1 (Hsa)
- stat1.S (signal transducer and activator of transcription 1 S homeolog): implicated via orthology, IEA based on STAT1 (Hsa)
- tirap.L (toll-interleukin 1 receptor (TIR) domain containing adaptor protein L homeolog): implicated via orthology, IEA based on TIRAP (Hsa)
- tlr1.L (toll-like receptor 1 L homeolog): implicated via orthology, IEA based on TLR1 (Hsa)
- tlr2.L (toll like receptor 2 L homeolog): implicated via orthology, IEA based on TLR2 (Hsa)
- tlr2.S (toll like receptor 2 S homeolog): implicated via orthology, IEA based on TLR2 (Hsa)
- tlr6.L (toll like receptor 6 L homeolog): implicated via orthology, IEA based on TLR6 (Hsa)
- tnf.L (tumor necrosis factor L homeolog): marker via orthology, IEA based on TNF (Hsa)
- tnf.S (tumor necrosis factor S homeolog): marker via orthology, IEA based on TNF (Hsa)
- vdr.L (vitamin D receptor L homeolog): implicated via orthology, IEA based on VDR (Hsa)
- vdr.S (vitamin D receptor S homeolog): implicated via orthology, IEA based on VDR (Hsa)

Further genes annotated to more specific terms (88):
nos2.S ada2.L irak1.S akt1.S ccl5.S cd40lg.L il18.L il6.S foxp3.S ptpn22.L cyba.L irak1.L alox5.S jun.S cd36.L cd36.S akt1.L il4r.S egfr.L tap2.L alox5.L nfkbia.S cxcl10.S ddit3.L lta.L
mif.L cd40lg.S mmp9.2.S tnc.L pdcd1lg2.S cyp27b1.L gbe1.S ddit3.S il6.L crp.2.S nos2.L tlr8.L c3.S crp.L pdcd1lg2.L egfr.S cd86.S sftpa1.L ifngr2.S ccl5.L cd86.L gbe1.L atf3.L crp.2.L il10.S
mmp9.S ada2.S il6r.L cyba.S ada.L dusp14.S ada.S gzma.S tlr9.L clec4m.L adipoq.S crp.4.L cyp27b1.S il18.S il10.L nfkbia.L mbl2.L lta.S gstt1.L ccr2.S il6r.S c3.L ccr2.L tnc.S cxcl10.L
ada.2.S il4r.L ifngr2.L adipoq.L foxp3.L atf3.S itih4.S jun.L mmp9.2.L gstm1.S ido2.L dusp14.L gzma.L
